# Lysophosphatidic Acid LPA4 Signalling

Organism: Homo sapiens
Source: SMPDB, Enrichment Map gene sets

Genes (10):
- ADCY1 (adenylate cyclase 1)
- AKT1 (AKT serine/threonine kinase 1)
- GNAS (GNAS complex locus)
- GNB1 (G protein subunit beta 1)
- GNG2 (G protein subunit gamma 2)
- ITPR1 (inositol 1,4,5-trisphosphate receptor type 1)
- LPAR4 (lysophosphatidic acid receptor 4)
- PLCB1 (phospholipase C beta 1)
- ROCK1 (Rho associated coiled-coil containing protein kinase 1)
- SRF (serum response factor)

Identifier: SMP0063756
